# HECTD1 (HECT domain E3 ubiquitin protein ligase 1)

Organism: Homo sapiens
Source: TransmiR v3, ChIP-seq

Level 1: binding at a predicted promoter (2):
- hsa-mir-10396a
- hsa-mir-3648-2

Level 2: binding at a promoter supported by high-throughput data (1):
- hsa-mir-4485
